Organism: Homo sapiens
Source: CellMarker 2.0
Tissue: Skin
Condition: Melanoma

Marker genes (3):
- CD28 (CD28 molecule): experiment (PMID 34407944)
- CD3: experiment (PMID 34407944)
- KLRB1 (killer cell lectin like receptor B1): reported as CD161; experiment (PMID 34407944)

Cell type: Mucosa-associated invariant T (MAIT) cell, Skin, Melanoma
Cell Ontology: CL:0000940
Papers: Immune checkpoint inhibitors increase T cell immunity during SARS-CoV-2 infection. Science advances 2021 (PMID 34407944)
